Organism: Homo sapiens
Source: Enrichr library PFOCR Pathways 2023
Set type: genes read from a pathway figure of a published paper
Resource: https://pfocr.wikipathways.org/

Genes (10):
DHH, IHH, LRP5, LRP6, SFRP1, SHH, SMO, SOX17, SUFU, TCF4

Gene set: PMC3669657 F6
Study: PMC3669657
